Transcription factor: ZNF223 (zinc finger protein 223)
Species: Homo sapiens
Database: ChEA3 tissue library, heart
Content: genes co-expressed with the factor in samples of this tissue

Co-expressed genes (300):
ZNF222, CDKN2AIP, GLMN, IFT74, MBIP, ZNF18, THUMPD2, ZNF182, ZFP69, COG2, ZNF461, RNASEH2B, PRIMPOL, COP1, TSLIG2, PLS1, TRAPPC13, FAM76B, POLB, ZNF45, ZNF285, GDPD1, PAK3, DZANK1, ZCWPW1,
IMPACT, NSMCE2, C1orf54, NSL1, LRRC34, EAF2, GDAP1, INTS8, RBM34, BTBD8, ZFP1, LEMD3, LZTFL1, ZNF2, PACRGL, TTC16, DCLRE1C, TRIP4, IFT54, RIT1, WASHC3, CTD-2192J16.17, SLC10A7, ZNF700, METTL4,
RIOK2, PARN, AIMP1, ZNF879, HDAC8, CDKN3, RAD51C, ZBTB14, UBE2K, TTC12, FSAF1, SLC4A1AP, PPP1R21, SLC35G1, MLH1, COPS2, ZNF846, TUBGCP5, PEX3, CFAP36, DMC1, CCDC47, MYNN, LRRC27, DNAAF11,
WDR25, CEP44, INTS9, MTM1, CTD-2583A14.10, ZFP91-CNTF, PRPF4, FRRS1, TBP, ZNF670, LIPT2, UTP15, AC084219.2, DNAJC24, PFN4, CEP19, SLC25A3, ZNF143, EFHB, PEX11G, PSME1, ALKBH3, SMG8, CSDE1, ENOX1,
GTF3C3, ZHX1-C8orf76, MSL3, LHX9, FAM13C, FAM149A, HELQ, UPF2, RP5-874C20.8, ARPC4-TTLL3, CAPN14, EHF, ZKSCAN5, ENPP5, TTC13, LCA5, TRNAU1AP, ZNF34, NT5C3A, PSME3, KRABD1, RABEP1, TFB2M, SPIN2B, C10orf95,
ALKBH8, NUDT6, CCDC158, SPA17, CYP7B1, MIOS, CHURC1-FNTB, PPWD1, NPY5R, PLRG1, ZNF696, INMT-MINDY4, LYG1, NEK11, NOP10, CENPI, DHX40, MPL, TCEANC, SAAL1, CCDC62, CFAP161, TSNAXIP1, INTS14, HHAT,
USP48, ELP3, CRYZ, SGK2, RP11-1012A1.4, THYN1, ZFAND4, PUS10, FAM114A2, PRRG2, FCRL1, BBS4, IL36R, TMEM39B, NSMAF, MAP4K3, METTL9, VBP1, AC002985.3, MRPS22, CLNS1A, TAF2, ATOX1, AC008074.1, MIER1,
ZNF622, TXNRD3, NUP88, IFT27, HAUS8, CATSPER3, MAT2B, RP11-762I7.5, TOE1, SIRAL1, RSL1D1, HDDC2, MCF2, DPH5, THSD7B, MRPL47, RWDD3, POLE2, SNX4, SKAP1, PTCD3, TIMM10B, SNIP1, RP1-101G11.2, TRMT61B,
CHURC1, TSEN2P1, NOX3, PPP1R36, IGLV8-61, SUPT20H, MTIF2, ZNF597, CTD-2027I19.2, PARP6, PAK1IP1, HBS1L, PIWIL4, AQP7P3, RMC1, EBNA1BP2, CRTAM, CEACAM21, CDC27, TTC21A, RP11-793H13.10, ZNF346, SHLD1, S100A2, RMP64,
ZNF530, AIRIM, NEMP2, POLR1B, IGHV5-51, CDK8, PTPRA, DCAF6, DNAJA2, AURKC, PARP11, HSD17B12, ZMYND15, KLHDC1, ZIM2, PMF1-BGLAP, UFSP2, RAB2A, NPM2, MORN1, TRIT1, VWA3A, ACTR5, UBA3, PSMB7,
TSKS, MPHOSPH6, TFAM, SUPV3L1, CTR9, HEXIM2, PRPF39, WDR49, ODR4, AGMO, EIF1, TOP6BL, MAGOH, SCGB2B2, CNTN2, STRN3, ELL3, RNFT1, ZNF420, PMS2, KIF19, TSPAN1, KIN, NUB1, C8G,
HSPA4, PLA2G12B, DROSHA, COX7A2, BCCIP, SCFD1, ZNF229, BIVM-ERCC5, RAD17, WSCD2, VPS45, FAM13B, GLRX3, CES1P1, COX19, MTHFSD, PTS, ZSWIM5, ZNF576, DYRK4, MTMR14, LRRC23, PCDH19, AKAP7, ZNF418
